nhr-129 (Nuclear Hormone Receptor family)
Caenorhabditis elegans, TransmiR v3, ChIP-seq

Level 1: binding at a predicted promoter (46):
cel-mir-1, cel-mir-1819, cel-mir-1824, cel-mir-1829b, cel-mir-1830, cel-mir-1832a, cel-mir-2212, cel-mir-2216, cel-mir-2221, cel-mir-230, cel-mir-239a, cel-mir-243, cel-mir-246, cel-mir-249, cel-mir-253, cel-mir-254, cel-mir-273, cel-mir-34, cel-mir-354, cel-mir-356a, cel-mir-4816, cel-mir-4920, cel-mir-4929, cel-mir-4938, cel-mir-50,
cel-mir-51, cel-mir-52, cel-mir-53, cel-mir-5549, cel-mir-5550, cel-mir-5592-2, cel-mir-5595, cel-mir-58a, cel-mir-60, cel-mir-62, cel-mir-73, cel-mir-74, cel-mir-799, cel-mir-8186-1, cel-mir-8190, cel-mir-8192, cel-mir-82, cel-mir-8207, cel-mir-8209, cel-mir-8210, cel-mir-84

Level 2: binding at a promoter supported by high-throughput data (13):
cel-let-7, cel-mir-2215, cel-mir-229, cel-mir-232, cel-mir-235, cel-mir-392, cel-mir-54, cel-mir-55, cel-mir-56, cel-mir-64, cel-mir-65, cel-mir-66, cel-mir-8186-2
